GO term: stem cell differentiation
Species: Gallus gallus
Database: Gene Ontology annotations
Description: The process in which a relatively unspecialized cell acquires specialized features of a stem cell. A stem cell is a cell that retains the ability to divide and proliferate throughout life to provide progenitor cells that can differentiate into specialized cells.
Identifier: GO:0048863
Parent terms: is a cell differentiation
Child terms with annotated genes: cardioblast differentiation (10); neural crest cell differentiation (31); stem cell development (30); stem cell fate commitment (2); hematopoietic stem cell differentiation (4); mesenchymal stem cell differentiation (1)
Aspect: biological process
Evidence codes: IEA electronic annotation; ISS sequence or structural similarity

Genes annotated directly (2):
- JARID2 (jumonji and AT-rich interaction domain containing 2): involved in, IEA; ISS
- PUM1 (pumilio RNA binding family member 1): involved in, ISS

Genes annotated directly: involved in, IEA (16):
BMP4, EPCAM, ESR1, FOXO4, GPM6A, KIT, LIN28A, MTF2, OSR1, PHF19, PHF5A, PSMD11, SETD2, SMAD5, SOX21, ZIC3

Further genes annotated to more specific terms (48):
- ANXA6 (annexin A6)
- ATVR1 (serine/threonine-protein kinase receptor)
- CDC42 (cell division cycle 42)
- CDH2 (cadherin 2)
- CTNNA2 (catenin alpha 2)
- CTNNB1 (catenin beta 1)
- ERBB4 (erb-b2 receptor tyrosine kinase 4)
- FN1 (fibronectin 1)
- FRZB (frizzled related protein)
- GFAP (glial fibrillary acidic protein)
- GREM1 (gremlin 1, DAN family BMP antagonist)
- GSC (goosecoid homeobox)
- HAND2 (heart and neural crest derivatives expressed 2)
- JAG1 (jagged canonical Notch ligand 1)
- KBTBD8 (kelch repeat and BTB domain containing 8)
- LMBR1L (limb development membrane protein 1 like)
- LRP6 (LDL receptor related protein 6)
- MLLT3 (MLLT3, super elongation complex subunit)
- MYOCD (myocardin)
- NELL2 (neural EGFL like 2)
- NOLC1 (nucleolar and coiled-body phosphoprotein 1)
- NOTCH1 (notch 1)
- NRG1 (neuregulin 1)
- NRP1 (neuropilin 1)
- NRP2 (neuropilin 2)
- PDCD6 (programmed cell death 6)
- PEF1 (penta-EF-hand domain containing 1)
- PHACTR4 (phosphatase and actin regulator 4)
- PHOX2B (paired like homeobox 2b)
- PTPRC (protein tyrosine phosphatase, receptor type C)
- RADIL (Rap associating with DIL domain)
- RBPJ (recombination signal binding protein for immunoglobulin kappa J region)
- REST (RE1 silencing transcription factor)
- SEMA3A (semaphorin 3A)
- SEMA3C (semaphorin 3C)
- SEMA3D (semaphorin 3D)
- SEMA3F (semaphorin 3F)
- SFRP1 (secreted frizzled related protein 1)
- SHH (sonic hedgehog)
- SOX10 (SRY-box 10)
- SOX8 (SRY-box 8)
- SOX9 (SRY-box 9)
- SRF (serum response factor)
- TAPT1 (transmembrane anterior posterior transformation 1)
- TBX2 (T-box transcription factor 2)
- TBXT (T-box transcription factor T)
- TGFB2 (transforming growth factor beta 2)
- UFL1 (UFM1 specific ligase 1)
